Organism: Mus musculus (genes given as human orthologs)
Source: Harmonizome dataset MPO Gene-Phenotype Associations
Set type: phenotype
Association: gene-phenotype associations from phenotyping studies of knockout mice
Measurement: association by various assays depending on phenotype

Genes (48):
- ABCG5 (ATP binding cassette subfamily G member 5)
- AP3B1 (adaptor related protein complex 3 subunit beta 1)
- AP3D1 (adaptor related protein complex 3 subunit delta 1)
- BLOC1S4 (biogenesis of lysosomal organelles complex 1 subunit 4)
- BLOC1S5 (biogenesis of lysosomal organelles complex 1 subunit 5)
- CAPN1 (calpain 1)
- CD40 (CD40 molecule)
- CD40LG (CD40 ligand)
- CLEC1B (C-type lectin domain family 1 member B)
- CLIC1 (CLIC family member 1)
- DTNBP1 (dystrobrevin binding protein 1)
- ENTPD1 (ectonucleoside triphosphate diphosphohydrolase 1)
- F2 (coagulation factor II, thrombin)
- FADS2 (fatty acid desaturase 2)
- FCER1G (Fc epsilon receptor Ig)
- FERMT3 (FERM domain containing kindlin 3)
- FGA (fibrinogen alpha chain)
- FGG (fibrinogen gamma chain)
- GAS6 (growth arrest specific 6)
- GNAQ (G protein subunit alpha q)
- GNAZ (G protein subunit alpha z)
- HPS3 (HPS3 biogenesis of lysosomal organelles complex 2 subunit 1)
- INPP5D (inositol polyphosphate-5-phosphatase D)
- ITGA2 (integrin subunit alpha 2)
- ITGA2B (integrin subunit alpha 2b)
- LAT (linker for activation of T cells)
- LCP2 (lymphocyte cytosolic protein 2)
- MERTK (MER proto-oncogene, tyrosine kinase)
- MPIG6B (megakaryocyte and platelet inhibitory receptor G6b)
- NBEAL2 (neurobeachin like 2)
- P2RY1 (purinergic receptor P2Y1)
- P2RY12 (purinergic receptor P2Y12)
- PIK3CB (phosphatidylinositol-4,5-bisphosphate 3-kinase catalytic subunit beta)
- PIK3CG (phosphatidylinositol-4,5-bisphosphate 3-kinase catalytic subunit gamma)
- PLCG2 (phospholipase C gamma 2)
- PLD1 (phospholipase D1)
- PLEK (pleckstrin)
- PTPN9 (protein tyrosine phosphatase non-receptor type 9)
- RAB27A (RAB27A, member RAS oncogene family)
- RAB27B (RAB27B, member RAS oncogene family)
- RANBP10 (RAN binding protein 10)
- RAP1B (RAP1B, member of RAS oncogene family)
- RASGRP2 (RAS guanyl releasing protein 2)
- STIM1 (stromal interaction molecule 1)
- TBXAS1 (thromboxane A synthase 1)
- TEC (tec protein tyrosine kinase)
- TREML1 (triggering receptor expressed on myeloid cells like 1)
- VPS33A (VPS33A core subunit of CORVET and HOPS complexes)

Gene list: decreased platelet aggregation
Link: http://www.informatics.jax.org/searches/Phat.cgi?id=MP:0009549
